# cerebellum vermis lobule IX

Organism: Mus musculus
Source: Alliance of Genome Resources curated wild-type expression
Aspect: anatomical structure

Genes expressed here (21):
- Acp2 (acid phosphatase 2, lysosomal): (TS28, immunohistochemistry) PMID:23780826
- Aldoc (aldolase C, fructose-bisphosphate): (TS28, immunohistochemistry) PMID:23780826
- Calb1 (calbindin 1): (TS28, immunohistochemistry) PMID:23780826; (TS28, immunohistochemistry) PMID:38251865
- Cdkn1b (cyclin dependent kinase inhibitor 1B): (TS28, immunohistochemistry) PMID:25288019
- Cntn1 (contactin 1): (TS27, immunohistochemistry) PMID:25820347
- Epha3 (Eph receptor A3): (TS27, immunohistochemistry) PMID:10495276
- Epha4 (Eph receptor A4): (TS27, immunohistochemistry) PMID:10495276
- Epha5 (Eph receptor A5): (TS27, immunohistochemistry) PMID:10495276
- Epha7 (Eph receptor A7): (TS27, immunohistochemistry) PMID:10495276
- Etv4 (ets variant 4): (TS28, RNA in situ) PMID:19544582; (TS27, RNA in situ) PMID:19544582
- Etv5 (ets variant 5): (TS27, RNA in situ) PMID:19544582; (TS28, RNA in situ) PMID:19544582
- Fgf5 (fibroblast growth factor 5): (TS27, RNA in situ) PMID:19544582
- Fgf6 (fibroblast growth factor 6): (TS27, RNA in situ) PMID:19544582; (TS28, RNA in situ) PMID:19544582
- Fgf7 (fibroblast growth factor 7): (TS28, RNA in situ) PMID:19544582
- Fgf8 (fibroblast growth factor 8): (TS28, RNA in situ) PMID:19544582
- Foxp2 (forkhead box P2): (TS28, immunohistochemistry) PMID:21935935
- Nrgn (neurogranin): (TS28, immunohistochemistry) PMID:21592321
- Pcdh10 (protocadherin 10): (TS28, knock-in reporter) PMID:28542916
- Plagl1 (pleiomorphic adenoma gene-like 1): (TS27, immunohistochemistry) PMID:21592321; (TS28, immunohistochemistry) PMID:21592321
- Plcb4 (phospholipase C, beta 4): (TS28, immunohistochemistry) PMID:17436294; (TS27, immunohistochemistry) PMID:17436294
- Yap1 (yes-associated protein 1): (TS28, immunohistochemistry) PMID:31586559

Identifier: EMAPA:35229
Parent terms: is a cerebellum vermis lobule
